Organism: Nakaseomyces glabratus CBS 138
Source: Gene Ontology annotations
Aspect: molecular function
Evidence codes: IEA electronic annotation

Genes annotated directly (1):
- STE6 (ATP-binding cassette a-factor transporter STE6): enables, IEA

GO term: ABC-type oligopeptide transporter activity
Catalysis of the reaction: ATP + H2O + oligopeptide(out) = ADP + phosphate + oligopeptide(in).
Identifier: GO:0015421
Synonyms: ABC-type oligopeptide transporter; ATP-dependent oligopeptide transmembrane transporter activity
Parent terms: is a oligopeptide transmembrane transporter activity; is a ABC-type transporter activity
